GNA11 (Homo sapiens): relations recorded in curated interaction databases

GNA11 interacts with ABCE1 (BioGRID) [PMID 25659154]; ACTB (IntAct/BioGRID) [PMID 26496610]; ADRA1B (HPRD) [PMID 9481484]; ADRB2 (HPRD) [PMID 7797501]; AHCY (IntAct) [PMID 28877994]; ANLN (BioGRID) [PMID 31586073]; ATM (BioGRID) [PMID 26186194]; ATPAF1 (BioGRID) [PMID 35831314]; BDKRB2 (HPRD) [PMID 12130679]; CCNF (BioGRID) [PMID 36114006]; CCNL2 (BioGRID) [PMID 26186194]; CD46 (BioGRID) [PMID 35831314]; CD81 (IntAct/BioGRID) [PMID 30024968, 32900848]; CDC42 (BioGRID) [PMID 31871319]; CFTR (IntAct/BioGRID) [PMID 17110338, 26618866, 36012204]; CHRM2 (HPRD) [PMID 7797501]; CMIP (BioGRID) [PMID 33961781]; CTTN (IntAct) [PMID 28877994]; CXCR5 (BioGRID) [PMID 23773523]; DPH2 (BioGRID) [PMID 35831314]; DUSP22 (IntAct/BioGRID) [PMID 28514442]; DUSP9 (BioGRID) [PMID 27432908]; DYNLT1 (BioGRID) [PMID 28718761]; ECT2 (BioGRID) [PMID 31586073]; EDNRA (BioGRID/HPRD) [PMID 10789830].
GNA11 interacts with EDNRB (BioGRID/HPRD) [PMID 10789830]; ELAVL1 (BioGRID) [PMID 19322201]; ESR1 (IntAct/BioGRID) [PMID 31527615]; ESR2 (BioGRID) [PMID 29509190]; FAIM (BioGRID) [PMID 35831314]; FBXL18 (BioGRID) [PMID 26186194]; FYTTD1 (BioGRID) [PMID 26186194]; GNA12 (HPRD) [PMID 8552586]; GNA13 (HPRD) [PMID 8552586]; GNAI1 (HPRD) [PMID 8552586]; GNAI2 (HPRD) [PMID 8552586]; GNAI3 (HPRD) [PMID 8552586]; GNAO1 (HPRD) [PMID 8552586]; GNAQ (HPRD) [PMID 8552586]; GNAS (BioGRID/HPRD) [PMID 8552586, 22939629]; GNB1 (BioGRID) [PMID 22939629, 26344197, 35271311, 35831314]; GNB2 (BioGRID) [PMID 26344197]; GNB4 (BioGRID) [PMID 26344197]; GNG10 (BioGRID) [PMID 33961781]; GNG2 (BioGRID) [PMID 33961781]; GNG3 (IntAct/BioGRID) [PMID 28514442, 33961781]; GNG4 (IntAct/BioGRID) [PMID 28514442]; GNG5 (BioGRID) [PMID 33961781]; GNG8 (BioGRID) [PMID 33961781]; GNGT1 (BioGRID) [PMID 33961781].
GNA11 interacts with HADHA (BioGRID) [PMID 31536960]; HDAC6 (BioGRID) [PMID 35676659]; HOXB5 (BioGRID) [PMID 26186194]; HSPA8 (BioGRID) [PMID 32687490]; HTR2A (HPRD) [PMID 11916537]; HTR2B (HPRD) [PMID 11916537]; KDR (HPRD) [PMID 12670961]; KIF14 (BioGRID) [PMID 31586073]; KIF20A (BioGRID) [PMID 31586073]; KIF23 (BioGRID) [PMID 31586073]; KRAS (BioGRID) [PMID 34079125]; LGALS9 (BioGRID) [PMID 31995728]; MAPT (IntAct) [PMID 35063084]; MFSD13A (BioGRID) [PMID 26186194]; MTNR1A (BioGRID/HPRD) [PMID 10598579]; NAPA (IntAct) [PMID 28877994]; NAPG (IntAct) [PMID 28877994]; NHERF1 (BioGRID) [PMID 12193606]; NOL7 (BioGRID) [PMID 33961781]; NUFIP1 (BioGRID) [PMID 26186194]; NUPR1 (BioGRID) [PMID 32780723]; OTUD3 (BioGRID) [PMID 33961781]; P2RY1 (BioGRID) [PMID 33961781]; PAPOLA (BioGRID) [PMID 26186194]; PHGDH (IntAct) [PMID 28877994].
GNA11 interacts with PLCB1 (BioGRID) [PMID 12193606]; PLEKHA7 (IntAct) [PMID 28877994]; POGLUT1 (BioGRID) [PMID 35831314]; PRKN (BioGRID) [PMID 35256949, 35509820]; PTGIR (HPRD) [PMID 10446129]; RAB11A (BioGRID) [PMID 35271311]; RAC1 (BioGRID) [PMID 31871319]; RAC3 (BioGRID) [PMID 31871319]; RGS13 (BioGRID) [PMID 12193720]; RGS14 (BioGRID) [PMID 17603074]; RGS3 (BioGRID/HPRD) [PMID 9858594, 12193720]; RHOA (BioGRID) [PMID 31871319]; RHOB (BioGRID) [PMID 31871319]; RHOC (BioGRID) [PMID 31871319]; RHOJ (BioGRID) [PMID 31871319]; RHOQ (BioGRID) [PMID 31871319]; RHOU (BioGRID) [PMID 31871319]; RIC8A (BioGRID) [PMID 33961781]; RNF6 (BioGRID) [PMID 27684187]; RPN1 (IntAct) [PMID 28877994]; RPRD1B (IntAct) [PMID 28877994]; RPSA (IntAct) [PMID 28877994]; RRBP1 (IntAct) [PMID 28877994]; RSPRY1 (IntAct) [PMID 28877994]; SAFB (IntAct) [PMID 28877994].
GNA11 interacts with SDC4 (IntAct) [PMID 28877994]; SEC13 (IntAct) [PMID 28877994]; SEC23A (IntAct) [PMID 28877994]; SEC23B (IntAct) [PMID 28877994]; SEC24C (IntAct) [PMID 28877994]; SEH1L (IntAct) [PMID 28877994]; SEMA7A (IntAct) [PMID 28877994]; SEPHS1 (IntAct) [PMID 28877994]; SEPTIN2 (IntAct) [PMID 28877994]; SEPTIN7 (IntAct) [PMID 28877994]; SERPINH1 (IntAct) [PMID 28877994]; SET (IntAct) [PMID 28877994]; SETD1A (IntAct) [PMID 28877994]; SF1 (IntAct) [PMID 28877994]; SFPQ (IntAct) [PMID 28877994]; SGF29 (IntAct) [PMID 28877994]; SGTA (IntAct) [PMID 28877994]; SH3GL1 (IntAct) [PMID 28877994]; SH3KBP1 (IntAct) [PMID 28877994]; SHKBP1 (IntAct) [PMID 28877994]; SIPA1L3 (IntAct) [PMID 28877994]; SLBP (IntAct) [PMID 28877994]; SLC16A1 (BioGRID) [PMID 35271311]; SLC25A41 (BioGRID) [PMID 26186194]; SMN1 (IntAct) [PMID 28877994].
GNA11 interacts with SMN2 (IntAct) [PMID 28877994]; SMTN (IntAct) [PMID 28877994]; SNRNP70 (IntAct) [PMID 28877994]; SNW1 (IntAct) [PMID 28877994]; SNX9 (IntAct) [PMID 28877994]; SORBS1 (IntAct) [PMID 28877994]; SORBS2 (IntAct) [PMID 28877994]; SPINT1 (IntAct) [PMID 28877994]; SPTAN1 (IntAct) [PMID 28877994]; SPTBN1 (IntAct) [PMID 28877994]; SQSTM1 (IntAct) [PMID 28877994]; SRC (IntAct) [PMID 28877994]; SRRM2 (IntAct) [PMID 28877994]; SRRT (IntAct) [PMID 28877994]; SSR1 (IntAct) [PMID 28877994]; STOML2 (IntAct) [PMID 28877994]; STON2 (IntAct) [PMID 28877994]; TBXA2R (BioGRID/HPRD) [PMID 9152406, 12193606, 23493750]; TEX29 (BioGRID) [PMID 33961781]; TFCP2 (BioGRID) [PMID 31501420]; TMEM185A (BioGRID) [PMID 26186194]; TMEM63B (IntAct/BioGRID) [PMID 26496610]; TRIM25 (BioGRID) [PMID 29117863]; TRIM67 (BioGRID) [PMID 36215168]; TRPC3 (HPRD) [PMID 15623527].
GNA11 interacts with TSHR (HPRD) [PMID 8552586, 9099903, 17891229]; TSPAN15 (BioGRID) [PMID 33961781]; TTL (BioGRID) [PMID 35831314]; USP14 (BioGRID) [PMID 30425250]; UXS1 (BioGRID) [PMID 33961781]; VCP (BioGRID) [PMID 29540532]; WDR36 (BioGRID) [PMID 33961781]; YAP1 (BioGRID) [PMID 31501420]; ZBTB18 (IntAct) [PMID 35800763]; ZDHHC23 (BioGRID) [PMID 33961781].
GNA11 is in a complex with ADGRG1 (CORUM) [PMID 15004227]; CAV1 (CORUM) [PMID 10766822]; CD81 (CORUM) [PMID 15004227]; GNAQ (CORUM) [PMID 15004227]; GNB1 (CORUM) [PMID 15004227]; ITPR3 (CORUM) [PMID 10766822]; TRPC1 (CORUM) [PMID 10766822].